Organism: Rattus norvegicus
Source: miEAA, SM2miR mature

microRNAs (1):
- rno-miR-132-3p

microRNA set: Luteolin
